# Gm17146

Organism: Mus musculus
Source: miEAA, NPInter mature

microRNAs (3):
- mmu-miR-129-2-3p
- mmu-miR-136-5p
- mmu-miR-181b-5p
